# ciliary basal body

Organism: Homo sapiens
Source: Gene Ontology annotations
Aspect: cellular component
Evidence codes: IBA biological aspect of ancestor; IDA direct assay; IEA electronic annotation; IMP mutant phenotype; ISS sequence or structural similarity; TAS traceable author statement

A membrane-tethered, short cylindrical array of microtubules and associated proteins found at the base of a eukaryotic cilium (also called flagellum) that is similar in structure to a centriole and derives from it. The cilium basal body is the site of assembly and remodeling of the cilium and serves as a nucleation site for axoneme growth. As well as anchoring the cilium, it is thought to provide a selective gateway regulating the entry of ciliary proteins and vesicles by intraflagellar transport.

Genes annotated directly (113):
- AGBL2 (AGBL carboxypeptidase 2): located in, IDA; IDA PMID:23085998
- AGBL4 (AGBL carboxypeptidase 4): is active in, IBA | located in, IDA PMID:23085998
- AHI1 (Abelson helper integration site 1): is active in, IBA | located in, IDA (part of kidney collecting duct epithelial cell) PMID:18633336
- ARMC9 (armadillo repeat containing 9): is active in, IBA | located in, IDA PMID:28625504; IEA
- AURKA (aurora kinase A): located in, IDA; IDA PMID:17604723
- B9D1 (B9 domain containing 1): located in, IDA; IDA PMID:19208769
- B9D2 (B9 domain containing 2): located in, IDA; IDA PMID:19208769
- BBS2 (Bardet-Biedl syndrome 2): is active in, IBA | located in, IDA PMID:18299575
- BBS4 (Bardet-Biedl syndrome 4): is active in, IBA | located in, IDA PMID:15107855; IDA PMID:18299575
- BLOC1S6 (biogenesis of lysosomal organelles complex 1 subunit 6): is active in, IEA
- CADPS2 (calcium dependent secretion activator 2): located in, IDA PMID:38538594
- CCDC146 (coiled-coil domain containing 146): located in, IDA PMID:38441556
- CCDC170 (coiled-coil domain containing 170): located in, IDA PMID:29257953; IDA (part of 9+0 non-motile cilium) PMID:29257953
- CCDC178 (coiled-coil domain containing 178): located in, IDA PMID:29257953
- CCDC61 (coiled-coil domain containing 61): is active in, IBA | located in, IDA PMID:32375023
- CCDC66 (coiled-coil domain containing 66): located in, IDA PMID:28235840; IDA PMID:36606424
- CCDC88A (coiled-coil and HOOK domain protein 88A): located in, IDA; IDA PMID:27623382
- CCSAP (centriole, cilia and spindle associated protein): is active in, IBA | located in, IDA PMID:22493317
- CDC45 (cell division cycle 45): located in, IDA PMID:29257953
- CDK10 (cyclin dependent kinase 10): located in, IDA PMID:27104747
- CDKL5 (cyclin dependent kinase like 5): located in, IDA PMID:29420175
- CEP128 (centrosomal protein 128): located in, IDA PMID:29514088; IDA PMID:35296684
- CEP131 (centrosomal protein 131): located in, IDA; IDA PMID:27224062
- CEP19 (centrosomal protein 19): is active in, IBA | located in, IDA; IDA PMID:24268657; IDA PMID:28428259; IDA PMID:28659385
- CEP250 (centrosomal protein 250): located in, IDA; ISS; IEA
- CEP41 (centrosomal protein 41): is active in, IBA | located in, IDA; IDA PMID:22246503; IEA
- CEP63 (centrosomal protein 63): is active in, IBA | located in, IDA
- CEP78 (centrosomal protein 78): is active in, IBA | located in, IDA PMID:27588451
- CFAP100 (cilia and flagella associated protein 100): is active in, IBA | located in, IDA (part of 9+0 motile cilium) PMID:29257953; IDA (part of 9+0 non-motile cilium) PMID:29257953
- CFAP126 (cilia and flagella associated protein 126): is active in, IBA | located in, ISS
- CFAP20 (cilia and flagella associated protein 20): is active in, IBA | located in, IDA PMID:20118210
- CFAP263 (cilia and flagella associated protein 263): is active in, IBA | located in, IDA PMID:29257953
- CFAP410 (cilia and flagella associated protein 410): located in, IDA; IDA PMID:26167768; IDA PMID:26294103; IEA
- CFAP70 (cilia and flagella associated protein 70): located in, IDA PMID:31621862
- CFAP90 (cilia and flagella associated protein 90): located in, IDA PMID:29257953
- CIMIP2A (ciliary microtubule inner protein 2A): located in, IDA PMID:29257953
- CPLANE2 (ciliogenesis and planar polarity effector complex subunit 2): is active in, IBA | located in, IDA PMID:29038301; ISS
- CSNK1D (casein kinase 1 delta): located in, IDA PMID:29257953
- DAAM1 (dishevelled associated activator of morphogenesis 1): located in, IDA PMID:26644512
- DRC10 (dynein regulatory complex subunit 10): located in, IDA PMID:29257953
- DRC2 (dynein regulatory complex subunit 2): located in, IDA PMID:29257953
- DYNC2I2 (dynein 2 intermediate chain 2): located in, IDA; IDA PMID:25205765; ISS; IEA
- DYNC2LI1 (dynein cytoplasmic 2 light intermediate chain 1): colocalizes with, ISS PMID:12802074 | is active in, IBA | located in, IDA; IDA PMID:26130459
- DZIP1 (DAZ interacting zinc finger protein 1): is active in, IBA | located in, IDA; IDA PMID:19852954; IEA
- DZIP1L (DAZ interacting zinc finger protein 1 like): is active in, IBA | located in, IDA; IDA PMID:19852954; IDA PMID:28530676
- EFHC2 (EF-hand domain containing 2): located in, IDA PMID:29257953
- ENKD1 (enkurin domain containing 1): located in, IDA; IDA PMID:35301795; IEA
- ENTR1 (endosome associated trafficking regulator 1): is active in, IBA | located in, IDA PMID:27767179
- ERC1 (ELKS/RAB6-interacting/CAST family member 1): located in, IDA PMID:27224062
- EXOC7 (exocyst complex component 7): is active in, IEA
- FAM161A (FAM161 centrosomal protein A): located in, IDA; IDA PMID:22791751; IDA PMID:22940612
- FBF1 (Fas binding factor 1): is active in, IBA | located in, IDA
- GAS2L2 (growth arrest specific 2 like 2): colocalizes with, IMP PMID:30665704; IEA
- GLE1 (GLE1 RNA export mediator): part of, IDA PMID:28035044
- HDAC6 (histone deacetylase 6): located in, IDA; IDA PMID:17604723; IDA PMID:26246421
- IFT122 (intraflagellar transport 122): located in, IDA PMID:29220510; IEA
- IFT140 (intraflagellar transport 140): is active in, IBA | located in, IDA; IDA PMID:22503633; IEA
- IFT20 (intraflagellar transport 20): is active in, IBA | located in, IDA PMID:17604723; IEA
- IFT46 (intraflagellar transport 46): colocalizes with, ISS
- IFT80 (intraflagellar transport 80): is active in, IEA
- IFT81 (intraflagellar transport 81): is active in, IBA | located in, IDA PMID:36606424 | part of, IDA PMID:23990561
- IFT88 (intraflagellar transport 88): is active in, IBA | located in, IDA; IDA PMID:17604723; IDA PMID:27767179; IDA PMID:28428259; 4 more
- INTU (inturned planar cell polarity protein): located in, IDA PMID:26644512
- JADE1 (jade family PHD finger 1): located in, IDA PMID:22654112
- KIAA0586 (KIAA0586): is active in, IBA | located in, IDA PMID:24421332
- LCA5 (lebercilin LCA5): located in, IEA | part of, ISS
- LRRC45 (leucine rich repeat containing 45): located in, IDA; IDA PMID:30131441
- LUZP1 (leucine zipper protein 1): located in, IDA PMID:32496561
- MAPK15 (mitogen-activated protein kinase 15): located in, IDA PMID:29021280
- MARK4 (microtubule affinity regulating kinase 4): part of, IMP PMID:23400999
- MKS1 (MKS transition zone complex subunit 1): located in, IDA; IDA PMID:19208769; IDA PMID:19515853
- NEDD9 (neural precursor cell expressed, developmentally down-regulated 9): located in, IDA PMID:17604723
- NME7 (NME/NM23 family member 7): located in, IDA PMID:39824631; IEA
- ODF2 (outer dense fiber of sperm tails 2): located in, IDA PMID:17646400
- ODF2L (outer dense fiber of sperm tails 2 like): is active in, IBA | located in, IDA PMID:17485331
- OFD1 (OFD1 centriole and centriolar satellite protein): is active in, IDA PMID:33934390; IBA | located in, IDA PMID:20230748; IEA
- PCM1 (pericentriolar material 1): is active in, IBA | located in, IDA; IEA
- PIN1 (peptidylprolyl cis/trans isomerase, NIMA-interacting 1): located in, IDA (part of 9+0 motile cilium) PMID:29257953; IDA (part of 9+0 non-motile cilium) PMID:29257953
- PJA2 (praja ring finger ubiquitin ligase 2): is active in, ISS PMID:33934390
- PKD2 (polycystin 2, transient receptor potential cation channel): located in, IDA PMID:15337773; IEA
- PKHD1 (PKHD1 ciliary IPT domain containing fibrocystin/polyductin): located in, IDA; IDA PMID:14978161; IDA PMID:14983006
- POC1A (POC1 centriolar protein A): is active in, IBA | located in, IDA PMID:20008567
- POC1B (POC1 centriolar protein B): is active in, IBA | located in, IDA PMID:20008567
- PRKCA (protein kinase C alpha): is active in, IDA PMID:33934390
- PSMB4 (proteasome 20S subunit beta 4): located in, IDA PMID:29257953
- PTK2 (protein tyrosine kinase 2): located in, IDA PMID:31630787
- PTPN23 (protein tyrosine phosphatase non-receptor type 23): located in, IDA; IDA PMID:20393563
- RAB3IP (RAB3A interacting protein): located in, TAS PMID:17574030
- RABEP2 (rabaptin, RAB GTPase binding effector protein 2): located in, IDA PMID:27224062
- RABL2B (RAB, member of RAS oncogene family like 2B): located in, IDA; IDA PMID:28428259; IDA PMID:28625565
- RILPL1 (Rab interacting lysosomal protein like 1): is active in, IBA | located in, IDA
- RP2 (RP2 activator of ARL3 GTPase): located in, IDA PMID:20106869; IDA PMID:26455799; IEA
- RPGRIP1L (RPGRIP1 like): located in, IDA PMID:17558409; IEA
- RTTN (rotatin): is active in, IBA | located in, IDA; IDA PMID:22939636; IEA
- SAXO1 (stabilizer of axonemal microtubules 1): is active in, IBA | located in, IDA PMID:25673876
- SAXO4 (stabilizer of axonemal microtubules 4): located in, IDA PMID:29257953
- SAXO6 (stabilizer of axonemal microtubules 6): located in, IDA PMID:41742423
- SPATA7 (spermatogenesis associated 7): is active in, IBA | located in, IDA PMID:25398945
- SSNA1 (SS nuclear autoantigen 1): is active in, IBA | located in, IDA PMID:12640030; IEA
- SSX2IP (SSX family member 2 interacting protein): is active in, IBA | located in, IDA; IDA PMID:24356449
- TAPT1 (transmembrane anterior posterior transformation 1): is active in, IBA | located in, IDA; IDA PMID:26365339
- TBATA (thymus, brain and testes associated): located in, IDA PMID:29257953
- TBC1D30 (TBC1 domain family member 30): located in, IDA (part of cilium) PMID:17646400
- TBC1D31 (TBC1 domain family member 31): is active in, IBA | located in, IDA; IDA PMID:33934390
- TBC1D7 (TBC1 domain family member 7): located in, IDA (part of cilium) PMID:17646400
- TOPORS (TOP1 binding arginine/serine rich protein, E3 ubiquitin ligase): is active in, IBA | located in, IDA PMID:21159800; IEA
- TTC8 (tetratricopeptide repeat domain 8): is active in, IBA | located in, IDA; IDA PMID:14520415
- TTLL1 (TTL family tubulin polyglutamylase complex subunit L1): is active in, IBA; IEA
- TTLL4 (tubulin tyrosine ligase like 4): is active in, IBA; IEA
- TTLL6 (tubulin tyrosine ligase like 6): is active in, IBA; IEA | located in, IDA; IDA PMID:22246503
- TTLL9 (tubulin tyrosine ligase like 9): is active in, IBA; IEA
- WDR11 (WD repeat domain 11): located in, IDA PMID:29263200; IEA
- WRAP73 (WD repeat containing, antisense to TP73): located in, IDA PMID:26545777

Genes annotated directly: located in, ISS; IEA (14):
RAB8A, WDR35, C11orf97, EVC, NME3, ARHGAP35, CILK1, IFT57, SPACA9, CAMSAP3, ATXN10, FANK1, CAMSAP2, DLG5

Genes annotated directly: is active in, IBA | located in, IEA (5):
- NEDD1 (NEDD1 gamma-tubulin ring complex targeting factor)
- IFT56 (intraflagellar transport 56)
- NPHP4 (nephrocystin 4)
- IFT54 (intraflagellar transport 54)
- KNCN (kinocilin)

Genes annotated directly: is active in, IBA (14):
- BBS7 (Bardet-Biedl syndrome 7)
- CFAP184 (cilia and flagella associated protein 184)
- CIBAR1 (CBY1 interacting BAR domain containing 1)
- CIBAR2 (CBY1 interacting BAR domain containing 2)
- FBXW8 (F-box and WD repeat domain containing 8)
- IFT172 (intraflagellar transport 172)
- RILP (Rab interacting lysosomal protein)
- RILPL2 (Rab interacting lysosomal protein like 2)
- SAXO2 (stabilizer of axonemal microtubules 2)
- TTLL11 (tubulin tyrosine ligase like 11)
- TTLL13 (tubulin tyrosine ligase like 13)
- TTLL2 (tubulin tyrosine ligase like 2)
- TTLL5 (tubulin tyrosine ligase like 5)
- TTLL7 (tubulin tyrosine ligase like 7)

Genes annotated directly: is active in, IBA | located in, ISS; IEA (8):
- CIMAP3 (ciliary microtubule associated protein 3)
- DRC4 (dynein regulatory complex subunit 4)
- TTBK2 (tau tubulin kinase 2)
- ODAD3 (outer dynein arm docking complex subunit 3)
- CFAP206 (cilia and flagella associated protein 206)
- BBS5 (Bardet-Biedl syndrome 5)
- CFAP157 (cilia and flagella associated protein 157)
- CEP20 (centrosomal protein 20)

Genes annotated directly: located in, IDA (38):
- WDR90 (WD repeat domain 90)
- KATNIP (katanin interacting protein)
- CCDC81 (coiled-coil domain containing 81)
- CKAP2 (cytoskeleton associated protein 2)
- IFT74 (intraflagellar transport 74)
- CDK5RAP2 (CDK5 regulatory subunit associated protein 2)
- GLI2 (GLI family zinc finger 2)
- IQCB1 (IQ motif containing B1)
- CEP152 (centrosomal protein 152)
- GLI1 (GLI family zinc finger 1)
- MAP2K1 (mitogen-activated protein kinase kinase 1)
- BBIP1 (BBSome interacting protein 1)
- ARL2BP (ARF like GTPase 2 binding protein)
- MPHOSPH9 (M-phase phosphoprotein 9)
- TACC3 (transforming acidic coiled-coil containing protein 3)
- SCLT1 (sodium channel and clathrin linker 1)
- ALMS1 (ALMS1 centrosome and basal body associated protein)
- CNTROB (centrobin, centriole duplication and spindle assembly protein)
- MAP4 (microtubule associated protein 4)
- CEP44 (centrosomal protein 44)
- DCTN2 (dynactin subunit 2)
- CDK2 (cyclin dependent kinase 2)
- KIF20B (kinesin family member 20B)
- RUVBL1 (RuvB like AAA ATPase 1)
- HAUS3 (HAUS augmin like complex subunit 3)
- NIN (ninein)
- ALPK1 (alpha kinase 1)
- FAM184A (family with sequence similarity 184 member A)
- CEP192 (centrosomal protein 192)
- CEP43 (centrosomal protein 43)
- CEP170 (centrosomal protein 170)
- SPICE1 (spindle and centriole associated protein 1)
- CEP350 (centrosomal protein 350)
- CROCC (ciliary rootlet coiled-coil, rootletin)
- CEP89 (centrosomal protein 89)
- STIL (STIL centriolar assembly protein)
- SLAIN2 (SLAIN family member 2)
- TEX12 (testis expressed 12)

Genes annotated directly: located in, IEA (16):
CETN3, USH2A, SPAG5, CBY1, DCTN1, WHRN, KIFAP3, TUBG1, DISC1, CENPF, CETN2, USH1G, IFT52, CPAP, AKT1, EZR

Genes annotated directly: located in, ISS (9):
- RAB28 (RAB28, member RAS oncogene family)
- BBOF1 (basal body orientation factor 1)
- CYLD (CYLD lysine 63 deubiquitinase)
- TOGARAM1 (TOG array regulator of axonemal microtubules 1)
- RPGR (retinitis pigmentosa GTPase regulator)
- CSNK1A1 (casein kinase 1 alpha 1)
- DAW1 (dynein assembly factor with WD repeats 1)
- KIF7 (kinesin family member 7)
- MLF1 (myeloid leukemia factor 1)

Genes annotated directly: located in, IDA; IEA (4):
C2CD3, MAPRE1, MKKS, SDCCAG8

Further genes annotated to more specific terms (1):
CDC14A

Identifier: GO:0036064
Synonyms: cilial basal body; cilium basal body; kinetosome; microtubule basal body
Parent terms: is a microtubule organizing center; part of cilium
Child terms with annotated genes: kinociliary basal body (3)
